Gene list: abnormal cd8-positive, alpha-beta memory t cell number
Species: Mus musculus (genes given as human orthologs)
Database: Harmonizome dataset MPO Gene-Phenotype Associations
Description: an anomaly in the number of CD8-positive, alpha-beta T cell with memory phenotype indicated by being CD45RO and CD127-positive; this cell type is also described as being CD25-negative, CD44-high, and CD122-high (Mammalian Phenotype Ontology, MP_0012774)
Link: http://www.informatics.jax.org/searches/Phat.cgi?id=MP:0012774
Set type: phenotype
Association: gene-phenotype associations from phenotyping studies of knockout mice
Measurement: association by various assays depending on phenotype

Genes (13):
- KAZN (kazrin, periplakin interacting protein)
- NCR1 (natural cytotoxicity triggering receptor 1)
- SGMS1 (sphingomyelin synthase 1)
- GCLC (glutamate-cysteine ligase catalytic subunit)
- ARL4D (ARF like GTPase 4D)
- BACH2 (BACH transcriptional regulator 2)
- DCK (deoxycytidine kinase)
- FBXO7 (F-box protein 7)
- KMT5B (lysine methyltransferase 5B)
- LAIR1 (leukocyte associated immunoglobulin like receptor 1)
- ZNF335 (zinc finger protein 335)
- SYK (spleen associated tyrosine kinase)
- PTPN22 (protein tyrosine phosphatase non-receptor type 22)
